TARP syndrome
Danio rerio, Alliance of Genome Resources disease annotations

A syndrome characterized by talipes equinovarus, atrial septal defect, Robin sequence (micrognathia, cleft palate, and glossoptosis), and persistent left superior vena cava typically resulting in late prenatal or early postnatal mortality that has material basis in hemizygous mutation in the RBM10 gene on chromosome Xp11.3.

Identifier: DOID:0111780
Synonyms: Pierre Robin sequence-congenital heart defect-talipes syndrome; Pierre Robin syndrome-congenital heart defect-talipes syndrome; Pierre Robin syndrome with congenital heart malformation and clubfoot; RBM10-RELATED CONDITION; talipes equinovarus, atrial septal defect, Robin sequence, and persistence of left superior vena cava; talipes equinovarus-atrial septal defect-Robin sequence-persistence of the left superior vena cava syndrome
Parent terms: is a X-linked monogenic disease; is a clubfoot; is a congenital heart disease; is a Weissenbacher-Zweymuller syndrome
Evidence codes: IEA electronic annotation

Associated genes (1):
- rbm10 (RNA binding motif protein 10): implicated via orthology, IEA based on RBM10 (Hsa)
